# RSC complex (GO:0016586)

Organism: Saccharomyces cerevisiae
Source: YeastEnrichr library GO Cellular Component 2018
Set type: genes annotated to a Gene Ontology cellular component

Genes (19):
ARP7 RSC4 ARP9 RSC9 NPL6 RSC6 RSC58 SNF5 SFH1 RSC8 RSC30 RSC2 STH1 RSC3 LDB7 SWP82 RSC1 RTT102 HTL1
